Factor: JUND (JunD proto-oncogene, AP-1 transcription factor subunit) (part 3 of 7)
Species: Homo sapiens
Database: GTRD 20.06
Method: at least one ChIP-seq meta-cluster of the factor in the promoter, -1000 to +100 bp from the transcription start site

Bound genes, continued:
ENSG00000228201 ENSG00000228236 ENSG00000228242 ENSG00000228265 ENSG00000228274 ENSG00000228288 ENSG00000228293 ENSG00000228322 ENSG00000228323 ENSG00000228327 ENSG00000228328 ENSG00000228350 ENSG00000228393 ENSG00000228404 ENSG00000228420 ENSG00000228430 ENSG00000228432 ENSG00000228437 ENSG00000228445 ENSG00000228450 ENSG00000228481 ENSG00000228506 ENSG00000228547 ENSG00000228572 ENSG00000228589
ENSG00000228624 ENSG00000228639 ENSG00000228667 ENSG00000228681 ENSG00000228700 ENSG00000228709 ENSG00000228737 ENSG00000228750 ENSG00000228782 ENSG00000228791 ENSG00000228801 ENSG00000228816 ENSG00000228839 ENSG00000228860 ENSG00000228903 ENSG00000228917 ENSG00000228918 ENSG00000228956 ENSG00000228999 ENSG00000229015 ENSG00000229016 ENSG00000229036 ENSG00000229052 ENSG00000229093 ENSG00000229097
ENSG00000229119 ENSG00000229140 ENSG00000229143 ENSG00000229155 ENSG00000229167 ENSG00000229186 ENSG00000229204 ENSG00000229282 ENSG00000229291 ENSG00000229324 ENSG00000229336 ENSG00000229358 ENSG00000229365 ENSG00000229386 ENSG00000229388 ENSG00000229399 ENSG00000229400 ENSG00000229407 ENSG00000229473 ENSG00000229497 ENSG00000229498 ENSG00000229534 ENSG00000229539 ENSG00000229582 ENSG00000229599
ENSG00000229612 ENSG00000229616 ENSG00000229647 ENSG00000229652 ENSG00000229666 ENSG00000229693 ENSG00000229715 ENSG00000229758 ENSG00000229766 ENSG00000229782 ENSG00000229862 ENSG00000229878 ENSG00000229922 ENSG00000229931 ENSG00000229938 ENSG00000229947 ENSG00000229970 ENSG00000229976 ENSG00000229989 ENSG00000230021 ENSG00000230022 ENSG00000230024 ENSG00000230084 ENSG00000230091 ENSG00000230098
ENSG00000230124 ENSG00000230138 ENSG00000230140 ENSG00000230157 ENSG00000230185 ENSG00000230201 ENSG00000230216 ENSG00000230284 ENSG00000230300 ENSG00000230309 ENSG00000230310 ENSG00000230313 ENSG00000230337 ENSG00000230372 ENSG00000230385 ENSG00000230400 ENSG00000230427 ENSG00000230438 ENSG00000230492 ENSG00000230515 ENSG00000230530 ENSG00000230546 ENSG00000230555 ENSG00000230558 ENSG00000230570
ENSG00000230593 ENSG00000230612 ENSG00000230617 ENSG00000230621 ENSG00000230630 ENSG00000230637 ENSG00000230641 ENSG00000230647 ENSG00000230658 ENSG00000230668 ENSG00000230695 ENSG00000230710 ENSG00000230731 ENSG00000230807 ENSG00000230833 ENSG00000230834 ENSG00000230852 ENSG00000230866 ENSG00000230882 ENSG00000230910 ENSG00000230918 ENSG00000230952 ENSG00000230953 ENSG00000230955 ENSG00000231031
ENSG00000231100 ENSG00000231113 ENSG00000231136 ENSG00000231138 ENSG00000231154 ENSG00000231169 ENSG00000231170 ENSG00000231188 ENSG00000231207 ENSG00000231294 ENSG00000231304 ENSG00000231369 ENSG00000231441 ENSG00000231467 ENSG00000231471 ENSG00000231480 ENSG00000231513 ENSG00000231529 ENSG00000231544 ENSG00000231547 ENSG00000231566 ENSG00000231579 ENSG00000231584 ENSG00000231653 ENSG00000231655
ENSG00000231703 ENSG00000231715 ENSG00000231739 ENSG00000231747 ENSG00000231770 ENSG00000231840 ENSG00000231841 ENSG00000231856 ENSG00000231859 ENSG00000231909 ENSG00000231916 ENSG00000231920 ENSG00000231988 ENSG00000231991 ENSG00000232022 ENSG00000232046 ENSG00000232065 ENSG00000232098 ENSG00000232104 ENSG00000232115 ENSG00000232117 ENSG00000232118 ENSG00000232202 ENSG00000232212 ENSG00000232220
ENSG00000232412 ENSG00000232445 ENSG00000232455 ENSG00000232471 ENSG00000232480 ENSG00000232504 ENSG00000232528 ENSG00000232599 ENSG00000232663 ENSG00000232675 ENSG00000232690 ENSG00000232725 ENSG00000232739 ENSG00000232756 ENSG00000232786 ENSG00000232787 ENSG00000232855 ENSG00000232874 ENSG00000232879 ENSG00000232897 ENSG00000232903 ENSG00000232909 ENSG00000232912 ENSG00000232916 ENSG00000232963
ENSG00000233008 ENSG00000233044 ENSG00000233058 ENSG00000233098 ENSG00000233099 ENSG00000233117 ENSG00000233124 ENSG00000233170 ENSG00000233189 ENSG00000233190 ENSG00000233203 ENSG00000233225 ENSG00000233236 ENSG00000233246 ENSG00000233255 ENSG00000233263 ENSG00000233275 ENSG00000233299 ENSG00000233333 ENSG00000233387 ENSG00000233396 ENSG00000233405 ENSG00000233438 ENSG00000233454 ENSG00000233473
ENSG00000233483 ENSG00000233491 ENSG00000233497 ENSG00000233509 ENSG00000233516 ENSG00000233529 ENSG00000233547 ENSG00000233613 ENSG00000233626 ENSG00000233664 ENSG00000233672 ENSG00000233684 ENSG00000233720 ENSG00000233723 ENSG00000233737 ENSG00000233747 ENSG00000233751 ENSG00000233766 ENSG00000233780 ENSG00000233797 ENSG00000233805 ENSG00000233806 ENSG00000233820 ENSG00000233825 ENSG00000233830
ENSG00000233858 ENSG00000233860 ENSG00000233871 ENSG00000233937 ENSG00000233975 ENSG00000234017 ENSG00000234036 ENSG00000234041 ENSG00000234062 ENSG00000234076 ENSG00000234142 ENSG00000234169 ENSG00000234177 ENSG00000234193 ENSG00000234233 ENSG00000234350 ENSG00000234436 ENSG00000234476 ENSG00000234494 ENSG00000234509 ENSG00000234548 ENSG00000234569 ENSG00000234614 ENSG00000234678 ENSG00000234688
ENSG00000234690 ENSG00000234695 ENSG00000234724 ENSG00000234775 ENSG00000234784 ENSG00000234811 ENSG00000234816 ENSG00000234819 ENSG00000234872 ENSG00000235013 ENSG00000235020 ENSG00000235021 ENSG00000235035 ENSG00000235042 ENSG00000235045 ENSG00000235072 ENSG00000235083 ENSG00000235084 ENSG00000235088 ENSG00000235108 ENSG00000235151 ENSG00000235159 ENSG00000235182 ENSG00000235189 ENSG00000235200
ENSG00000235214 ENSG00000235237 ENSG00000235303 ENSG00000235354 ENSG00000235357 ENSG00000235371 ENSG00000235408 ENSG00000235420 ENSG00000235494 ENSG00000235497 ENSG00000235501 ENSG00000235513 ENSG00000235522 ENSG00000235549 ENSG00000235685 ENSG00000235790 ENSG00000235848 ENSG00000235857 ENSG00000235910 ENSG00000235911 ENSG00000235924 ENSG00000235944 ENSG00000235945 ENSG00000236008 ENSG00000236017
ENSG00000236021 ENSG00000236030 ENSG00000236053 ENSG00000236056 ENSG00000236068 ENSG00000236073 ENSG00000236105 ENSG00000236153 ENSG00000236172 ENSG00000236200 ENSG00000236244 ENSG00000236255 ENSG00000236269 ENSG00000236307 ENSG00000236318 ENSG00000236325 ENSG00000236333 ENSG00000236341 ENSG00000236347 ENSG00000236352 ENSG00000236386 ENSG00000236420 ENSG00000236445 ENSG00000236456 ENSG00000236514
ENSG00000236519 ENSG00000236527 ENSG00000236591 ENSG00000236617 ENSG00000236677 ENSG00000236751 ENSG00000236790 ENSG00000236797 ENSG00000236807 ENSG00000236848 ENSG00000236900 ENSG00000236936 ENSG00000237004 ENSG00000237021 ENSG00000237054 ENSG00000237073 ENSG00000237074 ENSG00000237126 ENSG00000237234 ENSG00000237259 ENSG00000237276 ENSG00000237298 ENSG00000237301 ENSG00000237352 ENSG00000237436
ENSG00000237494 ENSG00000237525 ENSG00000237550 ENSG00000237553 ENSG00000237601 ENSG00000237637 ENSG00000237643 ENSG00000237646 ENSG00000237722 ENSG00000237747 ENSG00000237753 ENSG00000237775 ENSG00000237786 ENSG00000237797 ENSG00000237831 ENSG00000237844 ENSG00000237854 ENSG00000237864 ENSG00000237879 ENSG00000237888 ENSG00000237892 ENSG00000237939 ENSG00000237945 ENSG00000237947 ENSG00000237980
ENSG00000238018 ENSG00000238045 ENSG00000238055 ENSG00000238066 ENSG00000238082 ENSG00000238123 ENSG00000238132 ENSG00000238150 ENSG00000238156 ENSG00000238166 ENSG00000238173 ENSG00000238199 ENSG00000238220 ENSG00000238221 ENSG00000238231 ENSG00000238266 ENSG00000238279 ENSG00000238287 ENSG00000238290 ENSG00000238344 ENSG00000239280 ENSG00000239332 ENSG00000239445 ENSG00000239453 ENSG00000239523
ENSG00000239569 ENSG00000239602 ENSG00000239828 ENSG00000239899 ENSG00000239944 ENSG00000239969 ENSG00000240002 ENSG00000240006 ENSG00000240050 ENSG00000240063 ENSG00000240132 ENSG00000240180 ENSG00000240216 ENSG00000240281 ENSG00000240328 ENSG00000240338 ENSG00000240429 ENSG00000240454 ENSG00000240477 ENSG00000240535 ENSG00000240708 ENSG00000240790 ENSG00000240875 ENSG00000240914 ENSG00000240992
ENSG00000241143 ENSG00000241146 ENSG00000241282 ENSG00000241286 ENSG00000241690 ENSG00000241721 ENSG00000241907 ENSG00000241913 ENSG00000241932 ENSG00000242073 ENSG00000242136 ENSG00000242147 ENSG00000242154 ENSG00000242162 ENSG00000242180 ENSG00000242242 ENSG00000242267 ENSG00000242308 ENSG00000242337 ENSG00000242366 ENSG00000242527 ENSG00000242602 ENSG00000242736 ENSG00000242759 ENSG00000242770
ENSG00000242771 ENSG00000242791 ENSG00000242797 ENSG00000242814 ENSG00000242849 ENSG00000242911 ENSG00000243024 ENSG00000243058 ENSG00000243193 ENSG00000243243 ENSG00000243251 ENSG00000243280 ENSG00000243349 ENSG00000243423 ENSG00000243440 ENSG00000243479 ENSG00000243491 ENSG00000243495 ENSG00000243501 ENSG00000243621 ENSG00000243686 ENSG00000243802 ENSG00000243828 ENSG00000243877 ENSG00000244036
ENSG00000244076 ENSG00000244086 ENSG00000244153 ENSG00000244167 ENSG00000244239 ENSG00000244255 ENSG00000244265 ENSG00000244300 ENSG00000244301 ENSG00000244358 ENSG00000244513 ENSG00000244541 ENSG00000244560 ENSG00000244561 ENSG00000244619 ENSG00000244649 ENSG00000244879 ENSG00000245059 ENSG00000245281 ENSG00000245322 ENSG00000245330 ENSG00000245468 ENSG00000245526 ENSG00000245552 ENSG00000245694
ENSG00000245750 ENSG00000245768 ENSG00000245904 ENSG00000245910 ENSG00000245958 ENSG00000246250 ENSG00000246263 ENSG00000246334 ENSG00000246560 ENSG00000246889 ENSG00000246982 ENSG00000247199 ENSG00000247311 ENSG00000247317 ENSG00000247324 ENSG00000247373 ENSG00000247570 ENSG00000247699 ENSG00000247735 ENSG00000247844 ENSG00000248050 ENSG00000248092 ENSG00000248101 ENSG00000248117 ENSG00000248121
ENSG00000248161 ENSG00000248229 ENSG00000248235 ENSG00000248275 ENSG00000248278 ENSG00000248288 ENSG00000248290 ENSG00000248334 ENSG00000248458 ENSG00000248461 ENSG00000248475 ENSG00000248503 ENSG00000248511 ENSG00000248537 ENSG00000248538 ENSG00000248539 ENSG00000248587 ENSG00000248626 ENSG00000248682 ENSG00000248692 ENSG00000248693 ENSG00000248740 ENSG00000248780 ENSG00000248807 ENSG00000248821
ENSG00000248846 ENSG00000248884 ENSG00000248916 ENSG00000248924 ENSG00000248925 ENSG00000248993 ENSG00000248996 ENSG00000249004 ENSG00000249049 ENSG00000249068 ENSG00000249069 ENSG00000249071 ENSG00000249085 ENSG00000249129 ENSG00000249141 ENSG00000249216 ENSG00000249240 ENSG00000249249 ENSG00000249253 ENSG00000249262 ENSG00000249270 ENSG00000249307 ENSG00000249312 ENSG00000249333 ENSG00000249352
ENSG00000249353 ENSG00000249372 ENSG00000249378 ENSG00000249406 ENSG00000249407 ENSG00000249494 ENSG00000249514 ENSG00000249519 ENSG00000249540 ENSG00000249572 ENSG00000249590 ENSG00000249599 ENSG00000249623 ENSG00000249650 ENSG00000249673 ENSG00000249679 ENSG00000249738 ENSG00000249740 ENSG00000249743 ENSG00000249746 ENSG00000249773 ENSG00000249776 ENSG00000249786 ENSG00000249798 ENSG00000249843
ENSG00000249881 ENSG00000249898 ENSG00000249956 ENSG00000249967 ENSG00000249985 ENSG00000250048 ENSG00000250061 ENSG00000250129 ENSG00000250222 ENSG00000250247 ENSG00000250264 ENSG00000250271 ENSG00000250272 ENSG00000250282 ENSG00000250299 ENSG00000250313 ENSG00000250330 ENSG00000250346 ENSG00000250349 ENSG00000250357 ENSG00000250362 ENSG00000250535 ENSG00000250568 ENSG00000250600 ENSG00000250603
ENSG00000250622 ENSG00000250629 ENSG00000250636 ENSG00000250644 ENSG00000250678 ENSG00000250692 ENSG00000250725 ENSG00000250727 ENSG00000250762 ENSG00000250770 ENSG00000250771 ENSG00000250815 ENSG00000250900 ENSG00000250905 ENSG00000250910 ENSG00000250914 ENSG00000250938 ENSG00000250984 ENSG00000251003 ENSG00000251011 ENSG00000251079 ENSG00000251131 ENSG00000251151 ENSG00000251159 ENSG00000251161
ENSG00000251164 ENSG00000251187 ENSG00000251209 ENSG00000251249 ENSG00000251250 ENSG00000251298 ENSG00000251301 ENSG00000251317 ENSG00000251357 ENSG00000251396 ENSG00000251405 ENSG00000251445 ENSG00000251461 ENSG00000251508 ENSG00000251521 ENSG00000251537 ENSG00000251550 ENSG00000251569 ENSG00000251571 ENSG00000251583 ENSG00000251604 ENSG00000251614 ENSG00000251670 ENSG00000251680 ENSG00000251682
ENSG00000251685 ENSG00000251744 ENSG00000251802 ENSG00000251999 ENSG00000252139 ENSG00000252190 ENSG00000252192 ENSG00000252200 ENSG00000252211 ENSG00000252284 ENSG00000252409 ENSG00000252804 ENSG00000253047 ENSG00000253049 ENSG00000253072 ENSG00000253086 ENSG00000253120 ENSG00000253125 ENSG00000253172 ENSG00000253173 ENSG00000253186 ENSG00000253196 ENSG00000253227 ENSG00000253234 ENSG00000253242
ENSG00000253257 ENSG00000253290 ENSG00000253320 ENSG00000253330 ENSG00000253379 ENSG00000253390 ENSG00000253394 ENSG00000253395 ENSG00000253422 ENSG00000253428 ENSG00000253434 ENSG00000253445 ENSG00000253468 ENSG00000253512 ENSG00000253535 ENSG00000253543 ENSG00000253549 ENSG00000253552 ENSG00000253553 ENSG00000253582 ENSG00000253603 ENSG00000253606 ENSG00000253618 ENSG00000253633 ENSG00000253666
ENSG00000253669 ENSG00000253677 ENSG00000253695 ENSG00000253702 ENSG00000253720 ENSG00000253778 ENSG00000253810 ENSG00000253819 ENSG00000253822 ENSG00000253823 ENSG00000253852 ENSG00000253865 ENSG00000253894 ENSG00000253959 ENSG00000253964 ENSG00000253981 ENSG00000253991 ENSG00000253997 ENSG00000254010 ENSG00000254027 ENSG00000254042 ENSG00000254067 ENSG00000254091 ENSG00000254099 ENSG00000254119
ENSG00000254120 ENSG00000254163 ENSG00000254170 ENSG00000254197 ENSG00000254233 ENSG00000254244 ENSG00000254271 ENSG00000254275 ENSG00000254286 ENSG00000254348 ENSG00000254352 ENSG00000254363 ENSG00000254388 ENSG00000254427 ENSG00000254433 ENSG00000254450 ENSG00000254455 ENSG00000254456 ENSG00000254481 ENSG00000254483 ENSG00000254536 ENSG00000254552 ENSG00000254554 ENSG00000254569 ENSG00000254607
ENSG00000254610 ENSG00000254621 ENSG00000254635 ENSG00000254638 ENSG00000254644 ENSG00000254670 ENSG00000254678 ENSG00000254680 ENSG00000254692 ENSG00000254699 ENSG00000254706 ENSG00000254732 ENSG00000254762 ENSG00000254779 ENSG00000254791 ENSG00000254842 ENSG00000254853 ENSG00000254854 ENSG00000254860 ENSG00000254871 ENSG00000254892 ENSG00000254893 ENSG00000254929 ENSG00000254979 ENSG00000254992
ENSG00000255045 ENSG00000255050 ENSG00000255054 ENSG00000255073 ENSG00000255093 ENSG00000255104 ENSG00000255121 ENSG00000255136 ENSG00000255139 ENSG00000255144 ENSG00000255145 ENSG00000255159 ENSG00000255198 ENSG00000255207 ENSG00000255220 ENSG00000255231 ENSG00000255234 ENSG00000255236 ENSG00000255254 ENSG00000255267 ENSG00000255292 ENSG00000255330 ENSG00000255339 ENSG00000255400 ENSG00000255401
ENSG00000255427 ENSG00000255432 ENSG00000255439 ENSG00000255443 ENSG00000255465 ENSG00000255507 ENSG00000255508 ENSG00000255513 ENSG00000255517 ENSG00000255550 ENSG00000255556 ENSG00000255568 ENSG00000255585 ENSG00000255595 ENSG00000255606 ENSG00000255641 ENSG00000255663 ENSG00000255669 ENSG00000255672 ENSG00000255727 ENSG00000255730 ENSG00000255790 ENSG00000255819 ENSG00000255823 ENSG00000255835
ENSG00000255872 ENSG00000255921 ENSG00000255960 ENSG00000255966 ENSG00000255968 ENSG00000255992 ENSG00000256004 ENSG00000256007 ENSG00000256028 ENSG00000256030 ENSG00000256035 ENSG00000256044 ENSG00000256073 ENSG00000256077 ENSG00000256083 ENSG00000256098 ENSG00000256100 ENSG00000256128 ENSG00000256155 ENSG00000256159 ENSG00000256164 ENSG00000256196 ENSG00000256206 ENSG00000256276 ENSG00000256280
ENSG00000256372 ENSG00000256377 ENSG00000256378 ENSG00000256464 ENSG00000256500 ENSG00000256514 ENSG00000256540 ENSG00000256566 ENSG00000256591 ENSG00000256615 ENSG00000256632 ENSG00000256640 ENSG00000256646 ENSG00000256678 ENSG00000256721 ENSG00000256742 ENSG00000256763 ENSG00000256769 ENSG00000256803 ENSG00000256825 ENSG00000256843 ENSG00000256861 ENSG00000256950 ENSG00000256966 ENSG00000256969
ENSG00000257052 ENSG00000257065 ENSG00000257097 ENSG00000257129 ENSG00000257135 ENSG00000257137 ENSG00000257155 ENSG00000257221 ENSG00000257252 ENSG00000257303 ENSG00000257327 ENSG00000257336 ENSG00000257341 ENSG00000257345 ENSG00000257355 ENSG00000257379 ENSG00000257433 ENSG00000257488 ENSG00000257489 ENSG00000257497 ENSG00000257512 ENSG00000257531 ENSG00000257649 ENSG00000257680 ENSG00000257718
ENSG00000257720 ENSG00000257725 ENSG00000257763 ENSG00000257767 ENSG00000257800 ENSG00000257808 ENSG00000257818 ENSG00000257830 ENSG00000257839 ENSG00000257878 ENSG00000257896 ENSG00000257912 ENSG00000257921 ENSG00000257924 ENSG00000257941 ENSG00000258017 ENSG00000258038 ENSG00000258048 ENSG00000258082 ENSG00000258086 ENSG00000258101 ENSG00000258130 ENSG00000258168 ENSG00000258179 ENSG00000258186
ENSG00000258215 ENSG00000258224 ENSG00000258230 ENSG00000258256 ENSG00000258285 ENSG00000258311 ENSG00000258316 ENSG00000258325 ENSG00000258358 ENSG00000258384 ENSG00000258404 ENSG00000258446 ENSG00000258457 ENSG00000258465 ENSG00000258469 ENSG00000258474 ENSG00000258493 ENSG00000258503 ENSG00000258504 ENSG00000258529 ENSG00000258531 ENSG00000258539 ENSG00000258552 ENSG00000258568 ENSG00000258569
ENSG00000258620 ENSG00000258623 ENSG00000258633 ENSG00000258636 ENSG00000258653 ENSG00000258655 ENSG00000258657 ENSG00000258658 ENSG00000258665 ENSG00000258674 ENSG00000258675 ENSG00000258677 ENSG00000258679 ENSG00000258689 ENSG00000258691 ENSG00000258704 ENSG00000258711 ENSG00000258718 ENSG00000258728 ENSG00000258752 ENSG00000258754 ENSG00000258774 ENSG00000258776 ENSG00000258777 ENSG00000258790
ENSG00000258793 ENSG00000258881 ENSG00000258887 ENSG00000258897 ENSG00000258924 ENSG00000258941 ENSG00000258955 ENSG00000258957 ENSG00000258973 ENSG00000258982 ENSG00000258989 ENSG00000258998 ENSG00000258999 ENSG00000259003 ENSG00000259053 ENSG00000259054 ENSG00000259059 ENSG00000259060 ENSG00000259066 ENSG00000259080 ENSG00000259084 ENSG00000259088 ENSG00000259098 ENSG00000259108 ENSG00000259115
ENSG00000259130 ENSG00000259132 ENSG00000259164 ENSG00000259171 ENSG00000259195 ENSG00000259205 ENSG00000259242 ENSG00000259251 ENSG00000259265 ENSG00000259269 ENSG00000259275 ENSG00000259279 ENSG00000259287 ENSG00000259300 ENSG00000259316 ENSG00000259319 ENSG00000259347 ENSG00000259348 ENSG00000259349 ENSG00000259354 ENSG00000259370 ENSG00000259375 ENSG00000259378 ENSG00000259380 ENSG00000259404
ENSG00000259409 ENSG00000259424 ENSG00000259425 ENSG00000259467 ENSG00000259474 ENSG00000259500 ENSG00000259513 ENSG00000259521 ENSG00000259522 ENSG00000259557 ENSG00000259562 ENSG00000259564 ENSG00000259577 ENSG00000259579 ENSG00000259595 ENSG00000259609 ENSG00000259641 ENSG00000259675 ENSG00000259685 ENSG00000259687 ENSG00000259699 ENSG00000259709 ENSG00000259712 ENSG00000259717 ENSG00000259746
ENSG00000259753 ENSG00000259755 ENSG00000259775 ENSG00000259784 ENSG00000259788 ENSG00000259815 ENSG00000259826 ENSG00000259827 ENSG00000259856 ENSG00000259867 ENSG00000259899 ENSG00000259925 ENSG00000259943 ENSG00000259953 ENSG00000259984 ENSG00000260000 ENSG00000260007 ENSG00000260018 ENSG00000260031 ENSG00000260057 ENSG00000260081 ENSG00000260101 ENSG00000260148 ENSG00000260156 ENSG00000260170
ENSG00000260173 ENSG00000260213 ENSG00000260219 ENSG00000260233 ENSG00000260249 ENSG00000260274 ENSG00000260281 ENSG00000260285 ENSG00000260342 ENSG00000260350 ENSG00000260352 ENSG00000260404 ENSG00000260411 ENSG00000260420 ENSG00000260430 ENSG00000260441 ENSG00000260443 ENSG00000260450 ENSG00000260475 ENSG00000260488 ENSG00000260493 ENSG00000260498 ENSG00000260519 ENSG00000260526 ENSG00000260537
ENSG00000260549 ENSG00000260565 ENSG00000260572 ENSG00000260608 ENSG00000260624 ENSG00000260641 ENSG00000260650 ENSG00000260657 ENSG00000260669 ENSG00000260678 ENSG00000260702 ENSG00000260706 ENSG00000260714 ENSG00000260729 ENSG00000260735 ENSG00000260742 ENSG00000260764 ENSG00000260774 ENSG00000260778 ENSG00000260797 ENSG00000260803 ENSG00000260806 ENSG00000260828 ENSG00000260874 ENSG00000260899
ENSG00000260905 ENSG00000260908 ENSG00000260927 ENSG00000260971 ENSG00000260992 ENSG00000261002 ENSG00000261029 ENSG00000261045 ENSG00000261054 ENSG00000261067 ENSG00000261071 ENSG00000261130 ENSG00000261147 ENSG00000261190 ENSG00000261199 ENSG00000261202 ENSG00000261215 ENSG00000261220 ENSG00000261227 ENSG00000261242 ENSG00000261348 ENSG00000261420 ENSG00000261423 ENSG00000261427 ENSG00000261431
ENSG00000261442 ENSG00000261459 ENSG00000261471 ENSG00000261485 ENSG00000261487 ENSG00000261514 ENSG00000261553 ENSG00000261575 ENSG00000261595 ENSG00000261635 ENSG00000261691 ENSG00000261711 ENSG00000261717 ENSG00000261759 ENSG00000261761 ENSG00000261804 ENSG00000261832 ENSG00000261864 ENSG00000261884 ENSG00000261886 ENSG00000262001 ENSG00000262067 ENSG00000262097 ENSG00000262099 ENSG00000262147
ENSG00000262294 ENSG00000262302 ENSG00000262304 ENSG00000262322 ENSG00000262434 ENSG00000262481 ENSG00000262539 ENSG00000262583 ENSG00000262633 ENSG00000262660 ENSG00000262691 ENSG00000262728 ENSG00000262772 ENSG00000262801 ENSG00000262810 ENSG00000262831 ENSG00000262879 ENSG00000262920 ENSG00000263017 ENSG00000263020 ENSG00000263063 ENSG00000263082 ENSG00000263096 ENSG00000263212 ENSG00000263293
ENSG00000263300 ENSG00000263307 ENSG00000263370 ENSG00000263396 ENSG00000263620 ENSG00000263627 ENSG00000263682 ENSG00000263748 ENSG00000263749 ENSG00000263809 ENSG00000263873 ENSG00000263884 ENSG00000263917 ENSG00000263934 ENSG00000263963 ENSG00000264057 ENSG00000264058 ENSG00000264066 ENSG00000264070 ENSG00000264176 ENSG00000264187 ENSG00000264289 ENSG00000264300 ENSG00000264373 ENSG00000264488
ENSG00000264538 ENSG00000264545 ENSG00000264630 ENSG00000264668 ENSG00000264772 ENSG00000264845 ENSG00000264920 ENSG00000265008 ENSG00000265118 ENSG00000265168 ENSG00000265257 ENSG00000265293 ENSG00000265342 ENSG00000265428 ENSG00000265451 ENSG00000265593 ENSG00000265758 ENSG00000265799 ENSG00000265818 ENSG00000265888 ENSG00000266202 ENSG00000266296 ENSG00000266302 ENSG00000266304 ENSG00000266306
ENSG00000266373 ENSG00000266441 ENSG00000266501 ENSG00000266527 ENSG00000266575 ENSG00000266673 ENSG00000266824 ENSG00000266904 ENSG00000266913 ENSG00000266929 ENSG00000266955 ENSG00000266959 ENSG00000266969 ENSG00000266997 ENSG00000267001 ENSG00000267002 ENSG00000267022 ENSG00000267036 ENSG00000267059 ENSG00000267084 ENSG00000267110 ENSG00000267120 ENSG00000267121 ENSG00000267140 ENSG00000267142
ENSG00000267144 ENSG00000267145 ENSG00000267146 ENSG00000267147 ENSG00000267150 ENSG00000267165 ENSG00000267168 ENSG00000267173 ENSG00000267174 ENSG00000267179 ENSG00000267188 ENSG00000267191 ENSG00000267194 ENSG00000267228 ENSG00000267261 ENSG00000267265 ENSG00000267278 ENSG00000267280 ENSG00000267282 ENSG00000267299 ENSG00000267314 ENSG00000267321 ENSG00000267322 ENSG00000267325 ENSG00000267332
ENSG00000267334 ENSG00000267335 ENSG00000267340 ENSG00000267348 ENSG00000267360 ENSG00000267375 ENSG00000267385 ENSG00000267395 ENSG00000267396 ENSG00000267416 ENSG00000267422 ENSG00000267432 ENSG00000267436 ENSG00000267446 ENSG00000267452 ENSG00000267475 ENSG00000267477 ENSG00000267480 ENSG00000267506 ENSG00000267517 ENSG00000267518 ENSG00000267519 ENSG00000267526 ENSG00000267530 ENSG00000267552
ENSG00000267581 ENSG00000267582 ENSG00000267591 ENSG00000267597 ENSG00000267598 ENSG00000267604 ENSG00000267630 ENSG00000267642 ENSG00000267653 ENSG00000267656 ENSG00000267676 ENSG00000267699 ENSG00000267712 ENSG00000267737 ENSG00000267740 ENSG00000267750 ENSG00000267751 ENSG00000267760 ENSG00000267764 ENSG00000267775 ENSG00000267858 ENSG00000267874 ENSG00000267905 ENSG00000267952 ENSG00000267986
ENSG00000268015 ENSG00000268061 ENSG00000268100 ENSG00000268105 ENSG00000268107 ENSG00000268133 ENSG00000268163 ENSG00000268186 ENSG00000268266 ENSG00000268279 ENSG00000268364 ENSG00000268400 ENSG00000268589 ENSG00000268643 ENSG00000268744 ENSG00000268750 ENSG00000268758 ENSG00000268784 ENSG00000268790 ENSG00000268804 ENSG00000268823 ENSG00000268858 ENSG00000268870 ENSG00000268889 ENSG00000268967
ENSG00000269014 ENSG00000269019 ENSG00000269026 ENSG00000269038 ENSG00000269054 ENSG00000269139 ENSG00000269181 ENSG00000269303 ENSG00000269307 ENSG00000269388 ENSG00000269403 ENSG00000269458 ENSG00000269460 ENSG00000269476 ENSG00000269514 ENSG00000269519 ENSG00000269533 ENSG00000269546 ENSG00000269580 ENSG00000269590 ENSG00000269646 ENSG00000269749 ENSG00000269755 ENSG00000269761 ENSG00000269837
ENSG00000269859 ENSG00000269921 ENSG00000269954 ENSG00000269961 ENSG00000269968 ENSG00000270024 ENSG00000270069 ENSG00000270084 ENSG00000270090 ENSG00000270136 ENSG00000270149 ENSG00000270177 ENSG00000270243 ENSG00000270248 ENSG00000270269 ENSG00000270299 ENSG00000270316 ENSG00000270330 ENSG00000270332 ENSG00000270344 ENSG00000270378 ENSG00000270413 ENSG00000270419 ENSG00000270422 ENSG00000270433
ENSG00000270435 ENSG00000270532 ENSG00000270562 ENSG00000270604 ENSG00000270607 ENSG00000270620 ENSG00000270632 ENSG00000270655 ENSG00000270673 ENSG00000270679 ENSG00000270711 ENSG00000270714 ENSG00000270729 ENSG00000270761 ENSG00000270775 ENSG00000270781 ENSG00000270798 ENSG00000270811 ENSG00000270874 ENSG00000270876 ENSG00000270896 ENSG00000270917 ENSG00000270945 ENSG00000270954 ENSG00000270982
ENSG00000271002 ENSG00000271040 ENSG00000271049 ENSG00000271075 ENSG00000271086 ENSG00000271099 ENSG00000271128 ENSG00000271134 ENSG00000271180 ENSG00000271192 ENSG00000271215 ENSG00000271219 ENSG00000271220 ENSG00000271253 ENSG00000271284 ENSG00000271299 ENSG00000271335 ENSG00000271361 ENSG00000271380 ENSG00000271385 ENSG00000271414 ENSG00000271430 ENSG00000271443 ENSG00000271486 ENSG00000271495
ENSG00000271538 ENSG00000271565 ENSG00000271576 ENSG00000271587 ENSG00000271609 ENSG00000271616 ENSG00000271680 ENSG00000271707 ENSG00000271714 ENSG00000271741 ENSG00000271758 ENSG00000271779 ENSG00000271784 ENSG00000271849 ENSG00000271853 ENSG00000271855 ENSG00000271880 ENSG00000271888 ENSG00000271890 ENSG00000271918 ENSG00000271938 ENSG00000271980 ENSG00000271991 ENSG00000272057 ENSG00000272081
ENSG00000272086 ENSG00000272104 ENSG00000272145 ENSG00000272146 ENSG00000272162 ENSG00000272172 ENSG00000272180 ENSG00000272192 ENSG00000272195 ENSG00000272205 ENSG00000272259 ENSG00000272269 ENSG00000272273 ENSG00000272274 ENSG00000272277 ENSG00000272282 ENSG00000272297 ENSG00000272384 ENSG00000272410 ENSG00000272438 ENSG00000272459 ENSG00000272502 ENSG00000272523 ENSG00000272524 ENSG00000272525
